Nephronophthisis, familial juvenile
Homo sapiens, DisGeNET, curated associations

UMLS: C1855681
Class: Disease or Syndrome

Associated genes (7):
- NPHP1 (nephrocystin 1): score 0.36; ORPHANET; 0 papers
- MAPKBP1 (mitogen-activated protein kinase binding protein 1): score 0.30; ORPHANET; 1 papers
- ADAMTS9 (ADAM metallopeptidase with thrombospondin type 1 motif 9): score 0.30; ORPHANET; 1 papers
- WDR19 (WD repeat domain 19): score 0.30; ORPHANET; 1 papers
- GLIS2 (GLIS family zinc finger 2): score 0.30; ORPHANET; 1 papers
- ANKS6 (ankyrin repeat and sterile alpha motif domain containing 6): score 0.30; ORPHANET; 1 papers
- NPHP4 (nephrocystin 4): score 0.30; ORPHANET; 0 papers
